Relations of Homo sapiens GABPA in MSigDB transcription factor motif sets, through Pathway Commons

GABPA controls expression of AAAS; AAK1; ACIN1; ACP2; ACSL4; ACSL5; ACTB; ACTR6; ADNP; ADNP2; AGAP2; AGL; AGPAT4; ALDH16A1; AMD1; ANKRD17; ANKS1A; AOPEP; AP1M1; AP3S2; AP4E1; AP5M1; APEH; APOBR; APPL2.
GABPA controls expression of ARAP1; ARFIP2; ARHGAP1; ARHGAP15; ARHGAP4; ARHGAP45; ARHGEF6; ARHGEF7; ARL5B; ARPC1B; ARPC4; ARPP19; ARRB2; ASXL2; ATG5; ATM; ATOSB; ATP10B; ATP2C1; ATP6V0E1; ATP6V1A; ATP6V1D; ATP7A; AURKA; B3GAT3.
GABPA controls expression of BAG4; BAG6; BANF1; BATF2; BAX; BCAS3; BCAT2; BCL2L1; BCLAF1; BDNF; BIN2; BIN3; BMF; BMP2K; BMP4; BNIP2; BRCC3; BRD9; BRF2; BTAF1; BTBD1; C11orf24; C14orf119; C16orf46; C1orf122.
GABPA controls expression of C2CD2L; C2orf49; C3orf38; C9orf40; CAAP1; CACNA1D; CADM1; CANX; CAP1; CAPZA1; CARD9; CARF; CAST; CATSPER2; CBFB; CBX8; CCAR2; CCDC171; CCDC25; CCDC6; CCDC71; CCDC85B; CCR6; CCR7; CCT6B.
GABPA controls expression of CCT7; CCZ1B; CD247; CD2BP2; CD40LG; CD53; CD79B; CDC45; CDC5L; CDH2; CDK11A; CDK11B; CDK13; CDK5; CDK8; CDK9; CDX2; CELF1; CEP135; CEP164; CEP44; CES2; CFAP36; CFAP57; CFAP68.
GABPA controls expression of CHERP; CHM; CHMP1B; CHPF; CHUK; CIAO1; CIAO2B; CIB1; CITED2; CKS1B; CLCN2; CLDN12; CLINT1; CLMN; CMAS; CMTM6; CNOT1; CNOT10; CNTN4; COG4; COMMD5; COPS3; COQ10B; CORO1C; COX15.
GABPA controls expression of COX17; COX6A1; CPEB4; CPNE8; CPSF7; CPT2; CRADD; CRB3; CREB3; CRIPT; CSAD; CSGALNACT2; CSNK2B; CSRNP3; CSTF1; CTDSP1; CTPS2; CTR9; CTSS; CTTNBP2NL; CUL7; CUTC; CWC25; CXCR3; CYB5R3.
GABPA controls expression of CYB5R4; CYTH4; CYTOR; DAPP1; DCAF10; DCTN5; DCUN1D3; DDIT3; DDOST; DDX1; DDX39B; DDX47; DDX5; DDX50; DEPDC4; DERL1; DES; DGKA; DGKZ; DGUOK; DHX8; DIABLO; DIAPH1; DIPK2A; DIS3L2.
GABPA controls expression of DLX4; DMBT1; DMP1; DMTF1; DNAI1; DNAJB9; DNAJC7; DNMT1; DNTTIP1; DOCK8; DOK1; DPCD; DPM1; DPP3; DPP8; DPYSL3; DTX2; DUSP5; DYNC2I2; E2F3; E2F5; EAPP; EBNA1BP2; EDC3; EDC4.
GABPA controls expression of EDEM2; EDRF1; EGR2; EIF1AD; EIF2B2; EIF2S1; EIF3H; EIF4A1; EIF5A; EIPR1; ELF4; ELK3; ELK4; ELMO1; ELOVL1; ELOVL5; ELOVL6; ELP2; EMG1; EML3; ENDOV; ENTR1; EPN1; ERCC1; ERF.
GABPA controls expression of ERH; ESM1; ETF1; ETV3; ETV5; EVI2B; EXOC5; EXOC7; EXOSC3; EXTL2; EYA1; FAM110A; FAM13B; FAM210A; FAM219A; FBXL9P; FBXO22; FBXO28; FBXO36; FBXO8; FBXW9; FCHO1; FCN1; FEZ2; FFAR4.
GABPA controls expression of FGD1; FGD2; FGF20; FIBP; FIGN; FIS1; FLT1; FMR1; FNTA; FOXP1; FRS2; FUCA1; FURIN; FXYD5; GAB2; GALNT10; GAR1; GEN1; GFI1; GFOD1; GGA1; GGT7; GIT2; GLA; GMPR2.
GABPA controls expression of GNAI3; GNB2; GNL2; GNL3L; GPALPP1; GPANK1; GPC4; GPR137B; GPR84; GRIN2B; GRWD1; GSKIP; GSPT2; GTF2A2; GTF2H1; GTSF1; HARS2; HAT1; HAUS3; HBEGF; HERC4; HERPUD2; HIRIP3; HM13; HMGA1.
GABPA controls expression of HNRNPA0; HNRNPH2; HOXA1; HOXA11; HOXC4; HPS1; HPS5; HSP90AB1; HSPA8; HSPH1; HYAL2; IDH3G; IGF1R; IKBKB; IL11RA; IL12B; IL13; IL18BP; IL2RA; ING2; ING4; INO80E; INTS3; INVS; IQGAP1.
GABPA controls expression of IRF2BPL; ISCU; ISG20L2; ITFG1; ITGA11; ITGB7; ITPR2; ITPR3; ITPRIPL1; JPH4; JUNB; KAT5; KAZALD1; KBTBD4; KDF1; KICS2; KIF3B; KIF4A; KIF5B; KLHDC4; KTN1; KXD1; KYAT1; LAMC1; LANCL3.
GABPA controls expression of LAPTM5; LCMT2; LCOR; LCP1; LCP2; LDOC1; LEPROTL1; LIMD1; LIMD2; LIME1; LIMK2; LIN28A; LINC03124; LMAN2; LOXL3; LPXN; LRRC41; LRRC59; LSM1; LSR; LTBR; LTO1; LZIC; MAD2L1BP; MAGED1.
GABPA controls expression of MAGED2; MAP4K2; MAP9; MAPRE1; MARK1; MARK3; MBNL1; MED26; METTL25B; MFN2; MFNG; MGAT4A; MIDEAS; MINDY1; MITF; MKRN3; MLEC; MLF2; MMRN2; MOCS3; MON1B; MORC3; MORF4L2; MPDU1; MRPL3.
GABPA controls expression of MRPS18B; MRPS21; MSANTD2; MTCP1; MTF1; MTMR14; MTMR4; MTPN; MUCL3; MYG1; MYO19; NAA30; NAA50; NAA60; NASP; NCAM1; NCBP1; NDN; NDRG1; NDUFS3; NEDD8; NF1; NFATC3; NHERF1; NIF3L1.
GABPA controls expression of NIPAL2; NIPAL3; NIPBL; NKIRAS2; NME1; NME2; NMNAT1; NMRK1; NOL12; NPAT; NPTX2; NRAS; NRBF2; NSD1; NUDT21; NUFIP1; NUP153; NUP155; ODAD3; OMA1; OPA3; OSTF1; PACC1; PAFAH1B2; PAFAH2.
GABPA controls expression of PAIP2; PALB2; PATJ; PATZ1; PAX6; PCBP1; PCBP2; PCBP4; PCDH7; PCED1A; PCGF1; PDIA3; PDLIM2; PDZD7; PER1; PER2; PEX2; PEX7; PFKFB1; PHB2; PHF12; PHF20L1; PHF23; PHF6; PHKB.
GABPA controls expression of PICALM; PICK1; PIGC; PIGF; PIGO; PIGW; PIH1D1; PIK3CG; PIK3R2; PIK3R4; PILRA; PILRB; PKIB; PKN1; PLA2G4D; PLCB2; PLCB3; PML; POGZ; POLH; POLL; POLR2H; POLR3D; POMP; POU3F3.
GABPA controls expression of PPAN; PPIL3; PPME1; PPP1R10; PPP1R11; PPP1R14C; PPP3CA; PRADC1; PRDX5; PREX1; PRF1; PRIM2; PRKAB1; PRKACA; PRKACB; PRKAG1; PRKAG2; PRKCSH; PRTN3; PSENEN; PSMB1; PSMB7; PSMD13; PSME3IP1; PTBP3.
GABPA controls expression of PTGR3; PTPN1; PTPN2; PTRH2; PYM1; PYROXD1; R3HDM1; RAB11B; RAB1B; RAB2B; RAB4B; RAB5C; RAB7A; RABEPK; RAE1; RALB; RANBP1; RAP2C; RARB; RBM22; RBMS2; RFC4; RGL2; RGS14; RGS3.
GABPA controls expression of RHOA; RHOT2; RHOV; RIN1; RING1; RINL; RIPK4; RIPOR1; RLIM; RMC1; RNF20; RNF4; RNF44; RNMT; RNPS1; ROM1; RPA2; RPL27; RPL32; RPL34; RPL34-DT; RPL37; RPL41; RPS11; RPS18.
GABPA controls expression of RPS6; RPS6KA3; RPSA; RSPRY1; RTEL1; RUNDC3A; SAMSN1; SART3; SCAMP2; SCAMP3; SCRT2; SDHAF2; SEC11A; SEC13; SEC23IP; SEC24C; SEC31A; SEMA4C; SEPTIN1; SEPTIN10; SERINC1; SERINC2; SEZ6L2; SF3A1; SF3B3.
GABPA controls expression of SF3B4; SGO2; SHC1; SHC3; SIK3; SIPA1; SIRT3; SIT1; SLAMF9; SLC12A4; SLC26A9; SLC30A7; SLC35B3; SLC38A10; SLC39A11; SLC39A13; SLC39A6; SLC39A9; SLC41A1; SMARCA1; SMC6; SMU1; SNCAIP; SNCG; SNHG29.
GABPA controls expression of SNIP1; SNX16; SOCS4; SOST; SOWAHC; SOX10; SOX2; SPG21; SPRR4; SPRY2; SPTY2D1; SRP54; SRSF4; SRSF9; SSBP3; SSH2; SSR4; ST7L; STARD13; STK10; STK35; STK4; SUGP1; SUMO1; SUPT16H.
GABPA controls expression of SUPT5H; SUV39H1; SVIL; SYNCRIP; SYNJ1; SYNRG; SYT5; SZT2; TADA3; TAF10; TAF11; TAF2; TAF5; TAF5L; TAF8; TAX1BP1; TBC1D10C; TBCC; TBP; TBX6; TCF12; TCF7; TCOF1; TCTA; TEAD3.
GABPA controls expression of TENT5A; TFE3; TFRC; TGIF2; THAP11; THAP5; THG1L; TIMM10B; TIMM17A; TIMP4; TJP2; TLK1; TLN1; TLR4; TM2D3; TM9SF1; TMBIM4; TMEM127; TMEM128; TMEM154; TMEM156; TMEM167A; TMEM208; TMEM33; TMEM62.
GABPA controls expression of TMEM9B; TMUB1; TMX1; TNFRSF13B; TNKS; TNNI2; TNPO3; TNRC6A; TNS2; TOMM22; TOMM40; TOR4A; TRAPPC12; TRIM39; TRIM41; TRIM44; TRIP13; TRMT112; TRMT2A; TRMT2B; TRO; TRPV2; TSSK1B; TSTD2; TTF1.
GABPA controls expression of TTPAL; TUFM; TUSC3; TUT1; TWIST1; TXN2; TXNDC12; U2AF1L4; U2AF2; UBE2D3; UBE2F; UBE2L3; UBE2N; UBE2V2; UBE4A; UBR4; UBXN1; UFC1; UFD1; UGGT2; ULK4; UNC13D; UPF2; UQCRH; USB1.
GABPA controls expression of USE1; USF1; USPL1; UVRAG; UXT; VAMP8; VASP; VAV1; VCAM1; VEGFB; VMP1; VPS13B; VPS16; VPS52; VPS53; WDFY4; WDHD1; WDR1; WDR48; WDR55; WDR73; WDR74; WDR83OS; WFDC3; WIPF1.
GABPA controls expression of WIPI1; XCL1; XCL2; XPO5; XRCC4; YJU2; YKT6; YRDC; YTHDF3; YWHAB; ZBTB10; ZBTB11; ZBTB26; ZBTB41; ZBTB7A; ZC3H10; ZCCHC24; ZCCHC9; ZDHHC5; ZER1; ZFAND3; ZFP3; ZFP64; ZFYVE16; ZMAT3.
GABPA controls expression of ZMYND8; ZNF184; ZNF22; ZNF22-AS1; ZNF23; ZNF24; ZNF322; ZNF35; ZNF384; ZNF394; ZNF408; ZNF485; ZNF512; ZNF585A; ZNF585B; ZNF646; ZNF655; ZNF668; ZNF687; ZNF768; ZNF79; ZNF830; ZRANB2; ZSCAN20.
GABPA has its expression controlled by ESRRA; SF1; STAT5A.